Disease: Non-acquired panhypopituitarism
Species: Homo sapiens
Database: Orphanet rare diseases and associated genes
Description: A rare genetic pituitary disease characterized by variable deficiency of all hormones produced in the anterior lobe of the pituitary gland. Clinical manifestations include hypothyroidism, hypogonadism, growth retardation and short stature, and secondary adrenal insufficiency. Age of onset is variable. Signs and symptoms usually develop gradually, and loss of the different hormones is often sequential.
Identifier: ORPHA:90695
Parent terms: is a Non-acquired combined pituitary hormone deficiencies without extrapituitary malformations; is a Endocrinopathy with congenital hypogonadotropic hypogonadism as a major feature

Associated genes (2):
- PROP1 (PROP paired-like homeobox 1): disease-causing germline mutation(s)
- SOX3 (SRY-box transcription factor 3): disease-causing germline mutation(s) (loss of function), PMID:15800844
